Organism: Homo sapiens
Source: Harmonizome dataset CTD Gene-Chemical Interactions
Set type: chemical
Association: gene-chemical associations by manual literature curation
Measurement: association by literature curation

Genes (14):
C5, CAT, CSF2, ELANE, EPO, IL1B, IL5, LPL, MAPK1, MAPK3, SLC2A1, SLC2A2, SLC2A3, SOD2

Gene set: Cytochalasin B
An organic heterotricyclic compound, that is a mycotoxin which is cell permeable an an inhibitor of cytoplasmic division by blocking the formation of contractile microfilaments. (Chemical Entities of Biological Interest Ontology, CHEBI_23527)
Link: http://ctdbase.org/detail.go?type=chem&acc=D003571
